# MYLK2 (myosin light chain kinase 2)

Organism: Homo sapiens
Source: KEA3, BioGRID 2021 library
Content: binding partners from BioGRID

Interacting proteins (82):
ADAR ADRB2 AGO2 AHSG BAG2 BRIX1 BTK CALM1 CCAR2 CDC37 CDC5L DDX18 DNAJA1 DNAJA2 EBNA1BP2 ELP1 ESR1 ESR2 FBXO11 FTSJ3 GSTT1 GTF2A1 H2AC25 H2AC6 H2AC8
H2AZ1 H2AZ2 H3-3A H3-4 H3-5 H3C1 H3C14 H4C16 HNRNPA1 HNRNPA1L2 HNRNPA3 HNRNPC HNRNPCL1 HSP90AA1 HSP90AB1 HSP90AB3P HSPA1A HSPA4 HSPA8 HSPB1 LMNB2 MAGEA3 MAPK7 MTRFR MYLK
MYLK2 NAP1L1 NAP1L4 NAT10 NME1-NME2 NOP56 NOP58 PCK1 PES1 PSMC1 PSMC2 PSMD3 RALY RCC1 RPS6KA4 RRS1 SAFB SLC25A1 SLC25A5 SMARCA5 SMDT1 SMURF2 TECR TMEM260 TOP1
TRIM54 UQCR10 UQCRH WDR43 YWHAG YWHAQ YWHAZ
